Organism: Drosophila melanogaster
Source: FlyBase phenotype annotations (phenotypic class, or the anatomical structure affected)

Genes whose perturbation gives this phenotype (19):
- alphaTub67C (alpha-Tubulin at 67C): αTub67C<RE1.1> PMID:9490633; αTub67C<Tom-16d> PMID:2499514; αTub67C<Tom-16d> PMID:9490633; 9 more
- Dhc64C (Dynein heavy chain 64C): Dhc64C<Lab-1> (maternal effect) PMID:2499514
- dhd (deadhead): dhd<J5> (maternal effect) PMID:27876811
- Fs(2)Ket: Fs(2)Ket<4> (maternal effect) PMID:11102383; Fs(2)Ket<3> (maternal effect) PMID:11102383; Fs(2)Ket<1> (maternal effect) PMID:11102383; 1 more
- Fs(3)Boj: Fs(3)Boj<1> (maternal effect) PMID:2499514
- Fs(3)Far (Farkas): Fs(3)Far<1> (maternal effect) PMID:2499514
- Fs(3)Ger: Fs(3)Ger<1> PMID:2499514
- Fs(3)Hod: Fs(3)Hod<1> (maternal effect) PMID:2499514
- Fs(3)Hub: Fs(3)Hub<3> (maternal effect) PMID:2499514; Fs(3)Hub<1> (maternal effect) PMID:2499514; Fs(3)Hub<2> (maternal effect) PMID:2499514
- Fs(3)Kun: Fs(3)Kun<1> (maternal effect) PMID:2499514
- Fs(3)Ton: Fs(3)Ton<1> (maternal effect) PMID:2499514
- Fs(3)Var: Fs(3)Var<1> (maternal effect) PMID:2499514
- Fs(3)Zer: Fs(3)Zer<1> (maternal effect) PMID:2499514
- Fs(3)Zom: Fs(3)Zom<1> (maternal effect) PMID:2499514
- gnu (giant nuclei): gnu<305> (maternal effect) PMID:12465624
- lds (lodestar): lds<Hor-D> (maternal effect) PMID:2499514
- plu (plutonium): plu<1> PMID:8313891
- polo (polo): polo<1> PMID:10954431
- wisp (wispy): wisp<12-3147> PMID:10747060; wisp<11-600> PMID:10747060; wisp<14-1299> PMID:10747060

Phenotype: female pronucleus
The innermost of the four oocyte haploid nuclei after the second meiotic division following fertilization. The other 3 nuclei form the polar body nuclei. The female pronucleus migrates to the center of the embryo to fuse with the male pronucleus.
Identifier: FBbt:00000050
Parent terms: is a pronucleus
